Organism: Homo sapiens
Source: miEAA, NPInter mature

microRNAs (37):
hsa-miR-301b-3p hsa-miR-30d-3p hsa-miR-30c-1-3p hsa-miR-455-3p hsa-miR-138-2-3p hsa-miR-203a-3p hsa-miR-7-2-3p hsa-miR-513a-3p hsa-miR-122-3p hsa-miR-620 hsa-miR-130b-3p hsa-miR-549a-3p hsa-miR-3153 hsa-miR-876-3p hsa-miR-130a-3p hsa-miR-421 hsa-miR-484 hsa-miR-30e-3p hsa-miR-593-3p hsa-miR-32-3p hsa-miR-941 hsa-miR-30b-3p hsa-miR-1299 hsa-miR-664a-3p hsa-miR-141-3p
hsa-miR-93-3p hsa-miR-105-3p hsa-miR-551b-3p hsa-miR-3155a hsa-miR-200a-3p hsa-miR-574-3p hsa-miR-193b-3p hsa-miR-518c-3p hsa-miR-324-3p hsa-miR-30a-3p hsa-miR-301a-3p hsa-miR-331-3p

microRNA set: STX16
